# chlordecone CTD 00006186

Organism: Homo sapiens
Source: Enrichr library DSigDB
Set type: genes related to a drug: targets, kinase assay hits, perturbation signatures and literature links
Resource: http://tanlab.ucdenver.edu/DSigDB/DSigDBv1.0/

Genes (42):
- ABCB1 (ATP binding cassette subfamily B member 1)
- ABCC2 (ATP binding cassette subfamily C member 2)
- ABCG2 (ATP binding cassette subfamily G member 2 (JR blood group))
- ADAM10 (ADAM metallopeptidase domain 10)
- ADAM17 (ADAM metallopeptidase domain 17)
- AKR1C4 (aldo-keto reductase family 1 member C4)
- ALB (albumin)
- AR (androgen receptor)
- ATXN2 (ataxin 2)
- B3GALT5 (beta-1,3-galactosyltransferase 5)
- CCN5 (cellular communication network factor 5)
- CDH1 (cadherin 1)
- CTNNB1 (catenin beta 1)
- CYP19A1 (cytochrome P450 family 19 subfamily A member 1)
- CYP2B6 (cytochrome P450 family 2 subfamily B member 6)
- CYP3A4 (cytochrome P450 family 3 subfamily A member 4)
- DRD1 (dopamine receptor D1)
- ESR1 (estrogen receptor 1)
- ESR2 (estrogen receptor 2)
- FASN (fatty acid synthase)
- GLP1R (glucagon like peptide 1 receptor)
- GNA15 (G protein subunit alpha 15)
- GPER1 (G protein-coupled estrogen receptor 1)
- HCRTR1 (hypocretin receptor 1)
- HSD17B4 (hydroxysteroid 17-beta dehydrogenase 4)
- HSP90AA1 (heat shock protein 90 alpha family class A member 1)
- JUP (junction plakoglobin)
- KCNH2 (potassium voltage-gated channel subfamily H member 2)
- MAPT (microtubule associated protein tau)
- MDM2 (MDM2 proto-oncogene)
- MDM4 (MDM4 regulator of p53)
- NFE2L2 (NFE2 like bZIP transcription factor 2)
- NR1I2 (nuclear receptor subfamily 1 group I member 2)
- NR3C1 (nuclear receptor subfamily 3 group C member 1)
- PECR (peroxisomal trans-2-enoyl-CoA reductase)
- PGR (progesterone receptor)
- POU5F1 (POU class 5 homeobox 1)
- PPARD (peroxisome proliferator activated receptor delta)
- PPARG (peroxisome proliferator activated receptor gamma)
- TAAR1 (trace amine associated receptor 1)
- TDP1 (tyrosyl-DNA phosphodiesterase 1)
- VDR (vitamin D receptor)
